# Trichuriasis

Organism: Homo sapiens
Source: Enrichr library Rare Diseases AutoRIF Gene Lists
Set type: genes associated with a disease
Resource: https://amp.pharm.mssm.edu/geneshot/

Genes (170):
ICOS, CD34, TPH1, IL17A, STAT4, CIC, CHI3L1, CCR5, EED, CD14, MYD88, APCS, PTS, KIT, AREG, CRP, FAS, PEBP1, RIOX2, GPI, BOK, CD68, CXCL9, CCR9, IL15,
LGALS3, ITCH, IL17C, IL27RA, CD40, IL13RA1, MSN, BDNF, IL5, CCL11, NFKB2, CCR2, IL9, MNT, NOD2, FOXP3, DBP, CYP2D6, CCL2, CCR3, RNASE2, STH, MT3, CCL3, MUC13,
CD44, CAD, DAO, RETNLB, F11, IL1RAP, IL18, DENND2B, SRI, LIPI, CYP1A2, APOE, MIF, CD48, MARS1, STAR, CCR6, BID, NOD1, CD4, PTPN22, GALT, CXCL10, RETN, ARG1,
MUC2, LPL, MUC5AC, BIK, MAK, MBP, MUC4, F2, APC, MT4, BORA, IL33, PIP, OAT, CYP3A4, CD86, CAST, TNF, IL13, CD28, INPP5D, DST, ALB, CXCR3, CCL20,
TBX21, MADCAM1, RORC, PALM, GATA3, CCL5, ST7, TLR4, IRF8, MFF, CXCL11, PRKDC, IVD, CIT, HRK, MLN, BAD, RNASE3, CHAD, REL, POMC, APP, CASP1, ANG, G6PD,
SAG, HLA-A, ITLN1, MUC17, IL4, TRO, IL31RA, CCL23, EGF, LTA, CD38, TNFSF4, GAN, CTLA4, AGA, MPO, IL10, SOCS3, STAT6, SETD7, DDT, FAH, CYP2C9, IL27, EHMT2,
SRC, SPDEF, PLN, CCL24, ABRA, SMS, IL25, HPRT1, MBD2, GATA1, RARA, MAL, CYP2C19, LAT, IRF4, NRM, CD80, TSLP, VAV3, AGER
